Organism: Xenopus tropicalis
Source: Alliance of Genome Resources disease annotations
Evidence codes: IEA electronic annotation

Associated genes (1):
- fars2 (phenylalanyl-tRNA synthetase 2, mitochondrial): implicated via orthology, IEA based on FARS2 (Hsa)

Disease: combined oxidative phosphorylation deficiency 14
A combined oxidative phosphorylation deficiency characterized by neonatal onset of global developmental delay, refractory seizures, and lactic acidosis that has material basis in homozygous or compound heterozygous mutation in the FARS2 gene on chromosome 6p25.1.
Identifier: DOID:0111477
Synonyms: COMBINED OXIDATIVE PHOSPHORYLATION DEFECT TYPE 14; COXPD14
Parent terms: is a autosomal recessive disease; is a combined oxidative phosphorylation deficiency
